phosphatidylserine binding
Homo sapiens, Harmonizome dataset GO Molecular Function Annotations 2015

Interacting selectively and non-covalently with phosphatidylserine, a class of glycophospholipids in which a phosphatidyl group is esterified to the hydroxyl group of L-serine. (Gene Ontology, GO_0001786)

Link: http://amigo.geneontology.org/amigo/term/GO:0001786
Set type: molecular function

Genes (22):
ANXA9 AXL CAVIN2 CD300A CPNE1 CPNE6 FCHO2 GAS6 JPH2 MARK1 MFGE8 PLCD1 RS1 SCARB1 SCIN SESTD1 SYT1 SYT3 SYT4 SYTL2 THBS1 TRIM72
